Relations of Homo sapiens PIP4K2A in curated interaction databases, through Pathway Commons

PIP4K2A interacts with ACIN1 (IntAct/BioGRID) [PMID 28514442, 33961781]; AFF1 (IntAct/BioGRID) [PMID 28514442, 33961781]; AFF3 (IntAct/BioGRID) [PMID 28514442, 33961781]; AFF4 (IntAct/BioGRID) [PMID 28514442, 33961781]; AHCYL1 (IntAct/BioGRID) [PMID 28514442, 33961781, 35271311]; AHCYL2 (IntAct/BioGRID) [PMID 28514442, 33961781]; AP3B1 (IntAct/BioGRID) [PMID 28514442, 33961781]; AP3M1 (IntAct/BioGRID) [PMID 28514442, 33961781]; ARHGAP22 (IntAct/BioGRID) [PMID 28514442, 33961781]; ARK2N (IntAct/BioGRID) [PMID 28514442, 33961781]; ARL6IP4 (IntAct/BioGRID) [PMID 26186194, 28514442, 33961781]; ARRB2 (BioGRID) [PMID 33961781]; ATG4C (BioGRID) [PMID 33961781]; ATP5IF1 (BioGRID) [PMID 24981860]; BRD2 (IntAct/BioGRID) [PMID 28514442, 31753913, 33961781]; BRD3 (IntAct/BioGRID) [PMID 28514442, 31753913, 33961781]; BRD4 (IntAct/BioGRID) [PMID 28514442, 31239290, 31753913, 33961781]; BRPF1 (IntAct/BioGRID) [PMID 28514442, 33961781]; BTK (HPRD) [PMID 14614854, 15046600]; C12orf43 (IntAct/BioGRID) [PMID 28514442, 33961781]; C1orf35 (BioGRID) [PMID 24981860]; CA2 (BioGRID) [PMID 24981860]; CAB39 (IntAct/BioGRID) [PMID 28514442, 33961781]; CAPZB (BioGRID) [PMID 35831314]; CCDC102A (IntAct/BioGRID) [PMID 28514442, 33961781].
PIP4K2A interacts with CCDC85A (BioGRID) [PMID 33961781]; CCDC9 (IntAct/BioGRID) [PMID 28514442]; CCNT1 (IntAct/BioGRID) [PMID 24981860, 28514442, 33961781]; CD6 (BioGRID) [PMID 33961781]; CFTR (IntAct) [PMID 36012204]; CHD8 (IntAct/BioGRID) [PMID 28514442]; CHD9 (IntAct/BioGRID) [PMID 28514442, 33961781]; CKAP4 (BioGRID) [PMID 24981860]; CLASRP (IntAct/BioGRID) [PMID 28514442, 33961781]; CLU (IntAct) [PMID 31413325]; CPSF7 (BioGRID) [PMID 24981860]; CSNK1A1 (BioGRID) [PMID 36736316]; CSNK1A1L (BioGRID) [PMID 36736316]; CSNK1E (BioGRID) [PMID 24981860]; CSNK2A1 (IntAct/BioGRID) [PMID 26344197, 32707033, 36736316]; CSNK2A2 (IntAct/BioGRID) [PMID 23455922, 32707033, 36736316]; CSNK2A3 (BioGRID) [PMID 36736316]; CSNK2B (BioGRID) [PMID 26344197]; CTTN (BioGRID) [PMID 24981860]; CUL4B (BioGRID) [PMID 31973889]; CWC22 (IntAct/BioGRID) [PMID 28514442, 33961781]; CXCR4 (BioGRID) [PMID 33961781]; CXXC1 (IntAct/BioGRID) [PMID 28514442, 33961781]; DCAF13 (BioGRID) [PMID 24981860]; DDX23 (BioGRID) [PMID 26344197].
PIP4K2A interacts with DDX42 (BioGRID) [PMID 24981860]; DDX56 (BioGRID) [PMID 24981860]; DIP2C (IntAct/BioGRID) [PMID 28514442, 33961781]; DNAJC13 (IntAct/BioGRID) [PMID 28514442, 33961781]; EAF1 (IntAct/BioGRID) [PMID 26186194, 28514442, 33961781]; EAF2 (IntAct/BioGRID) [PMID 28514442, 33961781]; EDC4 (IntAct/BioGRID) [PMID 28514442, 33961781]; EDEM1 (BioGRID) [PMID 32423001]; EHBP1L1 (BioGRID) [PMID 35831314]; EIF3K (BioGRID) [PMID 35271311]; ELL (IntAct/BioGRID) [PMID 28514442, 33961781]; ELL2 (IntAct/BioGRID) [PMID 28514442, 33961781]; ELL3 (IntAct/BioGRID) [PMID 28514442, 33961781]; ELOA (BioGRID) [PMID 24981860]; ENG (IntAct/BioGRID) [PMID 31540324]; EPB41L3 (IntAct/BioGRID) [PMID 24366813]; EPB41L5 (IntAct/BioGRID) [PMID 28514442, 33961781]; FAM90A1 (IntAct) [PMID 35016035]; FAM98A (BioGRID) [PMID 24981860]; GLUD1 (BioGRID) [PMID 24981860]; GPALPP1 (IntAct/BioGRID) [PMID 28514442, 33961781]; GPATCH8 (IntAct/BioGRID) [PMID 28514442, 33961781]; GPBP1L1 (IntAct/BioGRID) [PMID 28514442, 33961781]; GRK5 (BioGRID) [PMID 22952844]; GSTK1 (IntAct/BioGRID) [PMID 21988832].
PIP4K2A interacts with GTF2F1 (IntAct/BioGRID) [PMID 28514442, 33961781]; GTPBP4 (BioGRID) [PMID 24981860]; HDGFL2 (IntAct/BioGRID) [PMID 28514442, 33961781]; HOXA5 (BioGRID) [PMID 24981860]; IFI16 (BioGRID) [PMID 25693804]; IPO9 (BioGRID) [PMID 35831314]; IWS1 (IntAct/BioGRID) [PMID 28514442]; JMJD6 (IntAct/BioGRID) [PMID 28514442, 33961781]; JUN (IntAct) [PMID 25609649]; KANK1 (IntAct/BioGRID) [PMID 28514442, 33961781]; KNOP1 (BioGRID) [PMID 24981860]; LAMP1 (BioGRID) [PMID 34079125]; LARP1 (BioGRID) [PMID 35831314]; LENG8 (IntAct/BioGRID) [PMID 28514442, 33961781]; LRPAP1 (BioGRID) [PMID 24981860]; LUC7L2 (BioGRID) [PMID 24981860]; LYAR (BioGRID) [PMID 24981860]; LZTS2 (IntAct/BioGRID) [PMID 28514442, 33961781]; MADD (BioGRID) [PMID 33961781]; MAFB (BioGRID) [PMID 31822558]; MAPT (IntAct) [PMID 32812023, 35063084]; MAX (BioGRID) [PMID 33961781]; MECP2 (BioGRID) [PMID 24981860]; MED4 (IntAct/BioGRID) [PMID 25281560]; MEIS3 (IntAct/BioGRID) [PMID 32296183].
PIP4K2A interacts with MEPCE (BioGRID) [PMID 24981860]; MEX3B (IntAct/BioGRID) [PMID 28514442, 33961781]; MEX3C (IntAct/BioGRID) [PMID 28514442, 33961781]; MLLT1 (IntAct/BioGRID) [PMID 28514442, 33961781]; MLLT3 (IntAct/BioGRID) [PMID 28514442, 33961781]; MTMR1 (IntAct/BioGRID) [PMID 28514442, 33961781]; MTPN (BioGRID) [PMID 26344197]; MYC (BioGRID) [PMID 29467282]; NAF1 (IntAct/BioGRID) [PMID 28514442, 33961781]; NEMP1 (IntAct/BioGRID) [PMID 28514442, 33961781]; NFKBIL1 (IntAct/BioGRID) [PMID 28514442, 33961781]; NKAP (IntAct/BioGRID) [PMID 28514442]; NOLC1 (IntAct/BioGRID) [PMID 28514442, 33961781]; NOS1AP (IntAct/BioGRID) [PMID 28514442, 33961781]; NR2C2 (BioGRID) [PMID 30463901]; NSRP1 (BioGRID) [PMID 24981860]; NUAK2 (IntAct/BioGRID) [PMID 32707033]; NUDT21 (BioGRID) [PMID 24981860]; NUFIP2 (BioGRID) [PMID 24981860]; NUSAP1 (BioGRID) [PMID 24981860]; PDIA6 (BioGRID) [PMID 24981860]; PHF6 (BioGRID) [PMID 24981860]; PIN1 (IntAct/BioGRID) [PMID 28514442, 33961781]; PIP4K2B (IntAct/BioGRID) [PMID 28514442, 33961781, 35271311]; PIP4K2C (IntAct/BioGRID) [PMID 24981860, 28514442, 33961781, 35271311].
PIP4K2A interacts with PIP5K1A (IntAct/BioGRID) [PMID 28514442, 33961781]; PLCD3 (IntAct/BioGRID) [PMID 28514442, 33961781]; PNISR (IntAct/BioGRID) [PMID 28514442, 33961781]; PNN (IntAct/BioGRID) [PMID 28514442, 33961781]; PPIG (IntAct/BioGRID) [PMID 28514442, 33961781]; PPIL4 (BioGRID) [PMID 24981860]; PPP1R10 (BioGRID) [PMID 24981860]; PPRC1 (IntAct/BioGRID) [PMID 28514442, 33961781]; PRICKLE3 (IntAct/BioGRID) [PMID 28514442, 33961781]; PRKN (BioGRID) [PMID 35256949]; PRNP (BioGRID) [PMID 29791485]; PRPF3 (BioGRID) [PMID 24981860]; PRPF38A (BioGRID) [PMID 24981860]; PRPF38B (BioGRID) [PMID 24981860]; PRPF4 (BioGRID) [PMID 24981860]; PRPF8 (BioGRID) [PMID 26344197]; PSPC1 (BioGRID) [PMID 24981860]; PTCH1 (BioGRID) [PMID 26885983]; RAB11FIP1 (IntAct/BioGRID) [PMID 28514442]; RAB4A (BioGRID) [PMID 29440432]; RAC1 (IntAct/HPRD) [PMID 7629060]; RAD18 (IntAct/BioGRID) [PMID 28514442, 33961781]; RFWD3 (IntAct/BioGRID) [PMID 28514442, 33961781]; RIOK2 (BioGRID) [PMID 36736316]; RNPS1 (IntAct/BioGRID) [PMID 28514442, 33961781].
PIP4K2A interacts with RPL30 (BioGRID) [PMID 35271311]; RPS14 (BioGRID) [PMID 35271311]; RPS21 (BioGRID) [PMID 24981860]; RPS23 (BioGRID) [PMID 35271311]; RPS6KB1 (BioGRID) [PMID 12747804]; RPSA (BioGRID) [PMID 24981860]; RRP1B (BioGRID) [PMID 24981860]; RTF1 (IntAct/BioGRID) [PMID 28514442, 33961781]; SBF1 (IntAct/BioGRID) [PMID 28514442, 33961781]; SCRIB (BioGRID) [PMID 33961781]; SELENOH (IntAct/BioGRID) [PMID 28514442, 33961781]; SETD1B (IntAct/BioGRID) [PMID 28514442, 33961781]; SETD2 (IntAct/BioGRID) [PMID 28514442]; SF3B4 (BioGRID) [PMID 24981860]; SKP1 (BioGRID) [PMID 26344197]; SLIT2 (BioGRID) [PMID 24981860]; SLTM (BioGRID) [PMID 24981860]; SP100 (IntAct/BioGRID) [PMID 24981860]; SPEN (IntAct/BioGRID) [PMID 28514442, 33961781]; SPOUT1 (BioGRID) [PMID 24981860]; SPRR2E (BioGRID) [PMID 24981860]; SRRM2 (IntAct/BioGRID) [PMID 28514442, 33961781]; SRSF8 (IntAct/BioGRID) [PMID 28514442, 33961781]; ST6GAL1 (IntAct/BioGRID) [PMID 28514442, 33961781]; STAU1 (BioGRID) [PMID 36232890].
PIP4K2A interacts with STK11 (IntAct/BioGRID) [PMID 28514442, 32707033, 33961781]; STRADA (IntAct/BioGRID) [PMID 28514442, 33961781]; STRADB (IntAct/BioGRID) [PMID 28514442, 33961781]; SUN2 (IntAct/BioGRID) [PMID 28514442, 33961781]; TACO1 (BioGRID) [PMID 24981860]; TAF2 (BioGRID) [PMID 24981860]; TAOK2 (IntAct/BioGRID) [PMID 32707033]; TCOF1 (IntAct/BioGRID) [PMID 28514442, 33961781]; TEC (HPRD) [PMID 14614854]; TMA16 (BioGRID) [PMID 24981860]; TP53BP1 (IntAct/BioGRID) [PMID 24981860]; TRIM67 (BioGRID) [PMID 36215168]; TULP3 (BioGRID) [PMID 33187986]; UBE2H (BioGRID) [PMID 33961781]; UBE2O (BioGRID) [PMID 35271311]; UBTF (IntAct/BioGRID) [PMID 28514442, 33961781]; WDR26 (IntAct/BioGRID) [PMID 28514442, 33961781]; WDR5 (BioGRID) [PMID 33022573]; XRCC5 (BioGRID) [PMID 35831314]; YY1 (BioGRID) [PMID 24981860]; ZCCHC10 (BioGRID) [PMID 33961781]; ZNF428 (IntAct/BioGRID) [PMID 28514442, 33961781]; ZRANB1 (BioGRID) [PMID 35944360]; ZRANB2 (IntAct/BioGRID) [PMID 26186194, 28514442, 33961781].